Organism: Mus musculus
Source: miEAA, NPInter mature

microRNAs (17):
mmu-miR-26a-5p mmu-miR-26b-3p mmu-miR-202-3p mmu-miR-323-3p mmu-miR-669j mmu-miR-98-5p mmu-miR-196b-5p mmu-miR-1941-3p mmu-miR-191-3p mmu-miR-448-3p mmu-miR-1961 mmu-miR-196a-5p mmu-miR-322-3p mmu-miR-20a-3p mmu-miR-669f-3p mmu-miR-669i mmu-miR-16-1-3p

microRNA set: Fnip1
